Organism: Drosophila melanogaster
Source: Gene Ontology annotations
Aspect: biological process
Evidence codes: IGI genetic interaction; IMP mutant phenotype; TAS traceable author statement

Genes annotated directly (4):
- hpo (hippo): involved in, IMP PMID:14502294
- N (Notch): involved in, TAS PMID:12547518
- rst (roughest): involved in, TAS PMID:12547518
- sav (salvador): involved in, IGI with hid PMID:12202036; IMP PMID:12202036

Further genes annotated to more specific terms (11):
- aPKC (atypical protein kinase C)
- arm (armadillo)
- Chc (Clathrin heavy chain)
- Dark (Death-associated APAF1-related killer)
- Delta (delta)
- Drice (Death related ICE-like caspase)
- Dronc (Death regulator Nedd2-like caspase)
- ec (echinus)
- S (Star)
- shi (shibire)
- Strica (Ser/Thr-rich caspase)

GO term: retinal cell programmed cell death
Programmed cell death that occurs in the developing retina.
Identifier: GO:0046666
Synonyms: programmed cell death, retina cells; programmed cell death, retinal cells; retina cell programmed cell death; retina programmed cell death; retinal programmed cell death
Parent terms: is a programmed cell death involved in cell development; part of eye morphogenesis
Child terms with annotated genes: compound eye retinal cell programmed cell death (13)
